Gene list: PMC9928866-Table1.DOCX-11-MSX2_4_MSX2
Species: Homo sapiens
Database: Harmonizome dataset Rummagene Transcription Factor Associations 2026
Study: PMC9928866
Set type: transcription factor
Association: gene-transcription factor associations from automated text-mining of biomedical literature
Measurement: association by text-mining

Genes (18):
CREB1 CTCF HNF1A HOXC5 IRF1 MTF1 NEUROD1 NFATC1 NFKB1 NKX3-1 NR1H4 PCBP1 PHOX2A RELA STAT5A TEF USF2 ZNF354C
